Organism: Sus scrofa
Source: TISSUES (Jensen lab), experiments channel; confidence from 1 to 5 (part 3 of 3)
Aspect: BrendaTissueOBO

Genes annotated directly: confidence 1, Array, continued:
POLR2A, RFX1, WNK1, ARHGDIB, PRCP, ASPHD2, TYMS, MAL2, ANAPC2, PLXNA4, CXCR4, SESTD1, COPG2, ORC4, NICOL1, TPST1, FSCN1, PPIG, METAP2, PHKA2, LRCH3, SRGAP2, LOC100512174, POLR3A, ZBTB39,
CMBL, MIR23B, PCNX1, ZCCHC2, ACE, BMP7, SLC25A17, FAR1, CHST11, IL17D, CBX5, CLDN17, GGCX, CKB, PLIN3, FGD4, MANEA, SCAMP2, P4HA3, PTGES2, CHMP4A, MAP4K3, LOC100512549, TMEM209, SFXN5,
GSR, LIPA, EPB41, RPS23, ADCYAP1R1, BRD10, TBC1D10A, CRACD, NAA25, TTLL10, SYNGR1, PDE3A, SGCA, NPRL3, PRM1, ANKRD12, NEDD1, TAOK2, CLINT1, TGFBR1, PTGES, EIF3D, LOC100738412, GUCY1B1, TMEM263,
SLC25A35, MTCH1, FANK1, HSD11B1, CHI3L1, CGNL1, STAM2, MXD1, FJX1, NUP98, ZMIZ2, ARG2, GOLGA7, PTPN12, ADAM22, GLYCTK, TSC1, TSPAN11, CD37, SRCIN1, WNT10B, CLCN3, NFKBIL1, PPP1R3D, MIR105-1,
MRPL49, LOXL2, GHSR, GRAMD2A, RELN, AOAH, PRKG1, MYEF2, ARHGAP35, GOSR2, STARD3, PEMT, TMEM37, SMAP2, AP2M1, RANGAP1, COL12A1, RALGDS, AARS1, PCIF1, MTSS1, AZI2, SELENON, CSNK1G2, SPCS3,
CCDC50, PAK6, RAPGEF1, ESS2, FNDC4, GNPTG, CDCP1, ANAPC1, TSLIG3A, FRZB, GLIS2, UPB1, MIR30D, GPRASP3, TVP23C, AVEN, GLT8D1, NCBP1, CDC25B, DRG1, SLC30A1, PKN2, PLOD1, FKBP1B, MBD6,
AGAP1, HMOX1, TIPE3, COX5B, RPL13A, MIR214, BAG5, ACACA, SDF4, RNF13, LATS1, TIMP1, NCKAP1, PSMD7, DNMT3B, RAB34, RAC2, PBXIP1, FLRT3, RNF19A, HNRNPC, USP4, INPP5J, ATP2B1, WFDC5,
VPS13D, BIN1, RIC3, TRAK1, HYCC1, RINL, HUS1, PHF19, POLDIP3, MTR, ZEB2, RCSD1, HHIP, SET, TATDN2, OAT, CZIB, RNF125, SRP72, EMG1, NELFCD, BNIP3, TMEM245, TRANK1, FBXL5,
OSBPL3, DSP, UBE2A, ATP5MF, PLEKHM2, IL17RA, DNM1, FUS, ANKRD60, DLEU7, SLC71A1, TMEM175, ATP6V0A2, FAM178B, CILK1, ANKRD40, PCSK5, PPFIBP1, TP53RK, ARMH3, ERGIC2, MYO9A, F1RHI4_PIG, RNFT2, RAB7A,
GEM, ANXA4, BMPR2, EXT1, CPEB4, ABCC5, MYBL1, GHRHR, F1SF13_PIG, SH3YL1, CYSRT1, VPS41, FAM53B, ALDH1L1, TMEM39A, ZRANB2, RBBP6, DEK, RILPL1, ING4, ZFYVE21, CLK2, BRICD5, LMF1, PPIE,
MYH1, CSK, EPHA5, ARL6IP1, APBB2, LHFPL4, EHD1, LRRC47, DOK1, AKAP10, SETD7, DIXDC1, SC5D, FNBP1, BRK1, WDR87, LOC100152873, TRA2A, HS6ST1, AIF1, PARD3B, MARCKS, OAS2, RAB14, LAMA4,
CRNN, SRSF6, SH2B3, NAGA, SMARCAL1, FABP5, LOC110258722, KLHDC7B, SEM1, CXXC1, N4BP1, CDS1, SPATA20, ACKR2, DPP7, LOC110258620, NFYC, REST, RFC2, LRR1, ITGA10, BAIAP2L2, UBALD1, YBX1, CD109,
KREMEN1, PLOD3, FIP1L1, ARHGEF16, SPRED1, AGER, MCCC2, CASK, CDYL, REXO5, DNAJB2, GHITM, IFRD1, GPR180, COX6B1, WNK2, DDAH1, FKBP5, DYNLL2, DLGAP4, SCAF8, LRCH1, UPTI, CDK10, AURKB,
VTN, EHHADH, FAM117A, PGAP1, DRP2, ZC3H7A, TPI1, GHR, CHUK, MCM4, ARHGEF3, PRKD3, SLC39A8, COPS5, FUOM, BRI3BP, TPCN1, TRIM39, MIMS2, CDKN2C, LOC106504189, PUM2, PSMF1, CPPED1, SLA-DQB1,
FOXN2, PGM1, DGKE, TRRAP, STK26, PTPRD, ANKRD44, OLFM1, TMEM120B, PARP2, CYLD, ZBTB38, PRPF6, SCML1, FARSB, EPG5, FGD3, GBF1, TMEM278, TSN, ARL2, LIMS1, ANKRD13A, DCTD, MIR107,
GLCCI1, MCMBP, KDM8, ACP1, SMARCB1, TBC1D5, ULK1, EDF1, CFAP65, TCAF1, GMFB, PEPD, ANOS1-2, SPNS2, SIGLEC5, USF3, ZNF148, MAP3K3, SYNGAP1, ECPAS, SPAG9, NHSL2, LDAH, LOC100513868, TNFRSF11A,
GNL1, GNB1L, AGPAT2, ITPR3, ARID1A, USP3, PTPRB, TNPO3, NIT1, MYBL2, MET, RNF41, SUCLG2, CYP4A24, ERC1, PIM1, UQCR10, CNRIP1, DNAJC14, TM4SF20, GLS, A0A287AX26_PIG, SLIRP, TLR2, AP5S1,
GALK2, MRPL53, ATG9B, LRRIQ4, FZD5, LOC100624131, TMEM87A, MTDH, LZTS2, FOXN4, NPW, SLC43A2, CHGA, RELT, PSMD11, CXADR, LOC100515534, SNX13, CIC, MRTFB, ETFDH, TGM2, DDHD2, FXR1, HIP1R,
SLC25A11, FGD6, MANF, MEGF6, CPLX1, MFGE8, ZNF318, WDR26, SMARCC2, TM9SF4, ATP9A, LOC100157955, SMIM11, KRAS, F11R, ATP23, MAPKAPK3, ARL6IP5, SYNE4, RAE1, A2M, CLC, SFMBT2, SSH1, DAB2IP,
VPS26A, FIS1, VMA21, ALDH1A3, SETX, PTAR1, PPP1R12C, NUFIP2, GLB1L, APH1A, RAB8B, OSCAR, PLPBP, NDFIP2, RIGI, MIER3, ZFAND3, SFT2D1, PPIL3, NOL11, ACSF2, MXD4, ITGB3, ZBTB16, UBE2H,
TANGO2, HGSNAT, ZNF644, RBCK1, PPP1R16B, IYD, KCNC3, HEXD, RASGRP1, DAAM2, TMEM63B, NANOS1, ATF7, IARS2, ISM1, AURKA, ITPKC, PDPR, BRIX1, RHOBTB1, ssc-miR-139-5p, PANK3, DDX3X, F1SDC8_PIG, STAG2,
HR, WASHC4, LUZP1, RFK, PAF1, RPS2, CPD, LAMB2, CRYBB3, LOC100155759, ELF1, RRAS, TTC39A, PLEKHA1, LPIN1, ARMC9, ARHGAP6, NAA50, SSTR5, LOC100514986, ASB1, NUP62, PTRH1, GART, PPWD1,
LOC100620277, LRRC45, DROSHA, SBDS, CPSF3, SH3BGRL, LSAMP, NRSN2, PRR14L, TRAPPC4, SLC30A6, WASHC5, CD34, CBL, CMAH, CDK9, SEC23A, PPP1R2, ZNF618, TLN1, EPAS1, IDH3A, HSPD1, CILP, ORMDL3,
PHGDH, METTL3, FGD5, MYLIP, SYNJ2BP, DDIT3, CTPS2, MAP3K1, LOC100155572, PGAM2, CCDC149, B4GALNT2, CRADD, AVPI1, ATRN, RETREG3, MAFF, RNF170, HIGD2A, BMP6, RNF26, ANKRD10, IBTK, PFN1, ELOA,
SGCD, LOC100156766, KHDRBS3, INTS1, AGO2, FAM114A1, ITGA3, CD3E, ITGB1BP1, FDFT1, ECE1, CD79A, SLC6A8, EYA3, CLASP2, BCL2L11, CPEB2, HPS3, FBXO17, JPT1, DLC1, AGPS, TNFRSF18, SGPL1, ATP6V1E1,
DPEP1, DPP9, AP3S2, NLK, MAGT1, A0A5G2QED1_PIG, SGSM2, CAMK2D, CLDN3, TPT1, ATP6AP2, NBL1, IQSEC1, TNFSF12, SHISA5, TNRC6A, PA2G4, DERL3, SRC, A0A5G2QGQ9_PIG, PARL, MBTD1, ELF2, TRIAP1, ARNT,
ARHGEF12, ZCCHC24, SAP18, ZMAT5, MMP15, SCNN1A, FGF23, ASPNAT, BASP1, TLCD3A, SLC30A5, ARFGEF3, NHEJ1, TMEM131L, RC3H1, BTBD9, CORO6, ST13, TTC28, TPPP3, TRAPPC2L, FBXO28, LHPP, ARK2C, DMXL2,
COPS2, MIR185, RBMS2, BRPF1, TNC, OGFOD2, REV3L, SAV1, DOCK7, PSMB7, ADCY9, PHF2, REXO2, NCK2, AAMP, VEGFD, VDAC3, SLC22A17, MOB1B, DYNC1LI2, HDDC3, SEPTIN9, DAGLA, ACSL3, NHSL1,
HIF1AN, GRAMD1A, MYNN, SDK1, PPARGC1A, PTBP2, LOC110258642, RGS10, LOC110259080, SMARCAD1, AREL1, JMJD8, TAOK1, ATP6V0D1, CRYAB, HMGB1, CASC3, KIF1B, HACD3, LSG1, LOC100511937, POU6F2, MON2, LOC100525053, SPG7,
NCL, PDE1A, ASCC3, SMG7, CCNK, MDC1, LAMA3, CHST3, ADGRB2, NIBAN2, CRYZL1, PSMC1, COMMD4, MDM4, C1orf198, ZYG11B, FAXDC2, HINT1, PSMC5, HPS1, NDUFAB1, ADAMTSL4, SEC24B, ETS1, AEBP2,
ITGB5, CNPY3, UBASH3B, MAD2L1BP, CAPRIN1, MRPS10, RAB18, SH3GLB1, CYC1, UBE4A, SPATA3, SLC35F6, PDIA6, MTMR2, RET, LDLRAD3, LOC100624086, ABHD2, ADGRA3, TNKS2, SORBS2, HAND2, FBXO6, ATP6V1A, SLC35A5,
DYRK1B, SLC66A2, GPBP1L1, NOVA2, TAF9B, RETREG1, TNXB, CFLAR, CRTAC1, RABEP1, PUF60, MADD, PUM1, ALG3, LSM6, STXBP1, MAPRE1, RAPH1, TOMM34, BOD1, SEPTIN11, NCOA2, LOC100737265, KHDC4, ZNF70,
DELE1, SLC12A6, SLC26A1, MBTPS2, CIB1, UBL5, CCT5, PLCB4, SLC25A44, TXNDC11, NME1, SLA-DMB, HSF2BP, AMOT, GRIFIN, NEK9, GATA5, AUP1, SNTB2, LRRC57, LOC100510975, CSDC2, NDST2, PCDH15, NSFL1C,
ABR, KRT18, CNOT11, TCEANC, PAFAH2, APCDD1L, CD1E, SYF2, ADH5, SPOPL, APOA4, STOM, MCAT, UXS1, MKNK1, IRAK2, GPR155, GDF11, FAM171A1, ZCCHC17, MTARC2, VIPR2, MSL3, EFR3A, TMEFF2,
POGK, MED9, PARP14, ALAS2, FYTTD1, ARF6, ALDH9A1, CSRNP1, LOXL4, GLO1, RNGTT, ROCK1, KIF16B, ELF4, SENP1, LMF2, FBH1, BSDC1, NTN5, K7GKB8_PIG, SESN3, BACH2, VPS13B, EXOSC9, RTL6,
MSRB3, ZDHHC17, SSH3, TLR5, ITGBL1, SQOR, PIK3IP1, SOX17, MYRIP, VPS36, GUCD1, NR2C2, LRPAP1, PCSK4, CNNM3, GARS1, SACM1L, PPM1B, DENND1B, TRPS1, PDSS2, TMEM127, AHCY, XPO1, GCN1,
CPXM1, RB1, NDUFA12, AHNAK2, MAPKAPK5, AOC1, CEACAM16, NKAPD1, BHLHE41, VSTM2A, ERGIC1, TFEB, DCUN1D3, NACC1, UBE2Z, NDEL1, INTS12, CTDSP2, TTC31, KCNE5, UHRF2, TUBB4A, CORO2B, PAXBP1, ARAF,
PTPN11, PYURF, NCAPD2, OLFML3, MCU, NDUFS4, PLA2G2C, NONO, ATP8B2, FGL2, CD99L2, ssc-miR-296-5p, GGT7, BBC3, TRAPPC6B, HRH4, UBXN4, AOPEP, KCTD3, GOLPH3L, POT1, KLF13, SLC9A9, LOC110258323, TSEN15,
TRIM26, JADE2, SNRPE, ADORA1, SAMD4B, NBR1, CUTA, C20orf194, SERTAD2, UBE4B, SMNDC1, UGDH, LOC110255217, CDON, ssc-miR-92a, FCHO2, ATN1, GIGYF1, EMSY, CMIP, AHSG, C1orf131, EIF4A2, RAB22A, INPP5K,
FGFR1, SMARCA4, LOC100520042, GRB2, PKP4, HEYL, STAT5B, ABCE1, STXBP3, RHOH, BCAS3, FCHSD2, FAM3C, SIDT2, MAN1A2, COQ9, CTRB2, NR4A3, KIF21B, SMC3, ZCCHC14, KLHL42, LMBR1, ZNF423, PRPS1,
HSPG2, EXOSC6, LOC100623999, SNX30, PGAM1, IKZF5, EMC10, TOP1, FOXP2, WDR31, RHOQ, RALBP1, PHF11, NPR1, NAXE, RNASEH2B, LDB1, PLCH2, ADAM12, FCGR2B, NCOA6, LGALS1, SDC3, DYNC2H1, RAB5A,
PSMB6, KIF3C, VMA12, ASB6, ZDHHC16, NANOG, MIA3, VPS35L, CDC73, ZKSCAN1, PPM1A, KALRN, ANTKMT, ZNF106, ANKIB1, INPP5B, BTBD19, ZFC3H1, LOC100627167, RANBP10, PLCD1, TMEM268, ATP2A3, A0A5G2QQM5_PIG, NUP85,
DNAJB11, CD53, CENPM, FYRD1, CLEC16A, NCK1, BTG1, TMX1, FAM20B, PGRMC1, CRYL1, FLRT2, CD209, RPS19, NT5C2, B4GALNT1, SRRT, CREBZF, MMP16, OGFRL1, SLA2, TP53BP1, MEX3A, ARHGAP21, B4GALT5,
SNRPG, ITGA6, SNX3, MIR105-2, UNK, DOCK1, SLC6A17, QPRT, SLPI, MRC2, APOA1, MIF, SLC9A8, SS18, RSPO3, CCN5, PPT1, DNAJC3, PEDS1, ZNF280C, CEP164, SARM1, MATN4, ZNF521, LTA4H,
PEX19, VPS72, TLK1, THBD, XK, AFF2, TRADD, FAM8A1, ITGAV, ADD1, PLA2G3, PHLPP1, MANBAL, SMCP, ANXA8, A0A5G2QDW9_PIG, LOC110259104, RPL3, EN2, CETN2, TMEM43, GINM1, LAMP1, NTAN1, RERE,
POLR2C, TSPO, HDAC1, NFASC, CIAO2B, PBX1, PDE1C, IL13RA1, RHBDF1, YPEL5, PIEZO2, ZNF606, RUNX1T1, WDR4, ABCA9, BAIAP2, GOLM2, TG, SMARCC1, MAP3K9, MEA1, PXDN, CYP2D6, COMMD1, COG8,
POLR3K, ASPDH, DCTN1, RPS25, ITSN2, ACIN1, CYB5R3, ENO1, SAP130, FBXL4, RAP1GAP2, SLC10A3, SLC8A1, TMEM41A, BCAT1, XRCC3, ANP32A, ERCC3, KLHL22, TANC2, NUBP1, LOC110258087, CAND1, SNRNP40, PITPNA,
ZFAND2B, ENTPD6, VCAN, SF3A3, DHX16, NRIP1, NCCRP1, GLYR1, ME1, ACADS, EIF3E, CWC25, DESI1, VTI1A, GLIS3, PLEKHM1, CEBPG, YIPF1, CENPW, SORT1, ANKRD34C, PEX1, ATP10A, ATP6V1G2, LARP4B,
XBP1, ZNF217, ANAPC13, LZTS1, GIT1, ASAP1, FCF1, ZFAND5, KDELR1, ACADVL, CDH11, DR1, FPGS, SLC38A9, MAK16, PTPN1, MRRF, CCDC74B, A0A5G2QG23_PIG, WDR59, CAMK1D, EXTL3, ABCG5, MAP1LC3B, GARRE1,
GTF2IRD1, OSTC, PABPC1L, PFKL, BMP3, PPP1R15B, ARID5B, PKD1, BCL9, LRRC3C, IKZF4, TEP1, SUPT5H, TRAK2, SUPT7L, OXR1, CCL19, MDM2, H2AW, PAN3, WIPF2, GATAD2B, IGFBP6, TGFBRAP1, MAGI3,
CACHD1, PEX5, LOC100523244, ATRNL1, AUH, RBM6, DIP2C, FAM120A, CSF2RB, RICTOR, AGPAT4, ZNF329, RC3H2, TADA2B, NMNAT2, EPHX1, ANKRD50, DDX50, CLEC3B, ZNF365, TCN2, ATF6, ARHGAP18, EPC1, MAPK14,
CARF, WSCD1, COG7, MMP24, PRKCE, SLC39A9, CDK18, DECR1, LOC100152710, CYFIP2, NOVA1, RRP15, ZBTB22, BICRAL, ZC3H13, FAR2, HSD17B4, TAF15, MRPS15, KMO, LAMTOR4, CCSAP, ACER3, TPRA1, ETFA,
CSTF1, MPC2, HOXA4, TAX1BP3, MEDAG, LAMTOR1, OBSL1, MAP2K4, PIP5K1A, PARN, NABP1, CBFA2T2, GATA6, TENM1, FUT8, RMI2, RND3, U2AF1L4, KYAT3, ZGPAT, EIF3A, SCAI, LRBA, LOC100151922, TOX4,
PJA2, TMBIM1, FBXW11, DOCK8, POC1B, CRISPLD2, KCTD5, NPC1, GPX8, WLS, DNAJC1, VAPA, JARID2, TAF2, ANKRD11, MEGF9, RAN, RFLNA, ELP3, MIR320, SEC61A1, LOC100515837, MARCHF5, CRHR1, KATNAL1,
PWWP3B, LIG3, DENND5A, SMU1, SEMA3B, IGFBP2, IDE, TIPARP, CSNK2A2, ABCF3, DNM3, LAPTM5, DPP4, WWTR1, SLC7A9, COL4A6, SULF2, PLPP5, PCLAF, GORASP2, TOP2B, HMGCS1, RABIF, FBXO11, EPHB2,
EEF1D, ALOX5AP, BCAT2, GAS2L3, LYPLA1, BCL2L1, CNOT6L, ATAD1, THAP11, F10, ASCC2, GPAA1, PPIL4, FBXW4, SEPTIN2, CDH13, GRIA1, ATP2B4, TBC1D8B, ZNF565, MORN4, EDEM3, ATOSA, TFPT, MIR124A-2,
PIGT, MECOM, TAOK3, LOC100522887, POLR1D, PERM1, HERC4, THOC2, RHNO1, TRIM9, PDE10A, CDK5RAP3, BPNT2, MBNL3, CSF1, TNRC18, PGS1, HS6ST2, EFNA1, LOC110259001, FBXL3, DCAF6, TULP4, ZNF507, MBD5,
SRPK1, ABCA6, CNPY2, CHURC1, MED28, CD58, HSD17B10, TSNAX, C20orf27, SEC61B, WWOX, CHCHD2, LOC100521688, ADAMTS9, BDP1, SLA-11, KIFAP3, PPARD, SORCS1, JAM2, TRAPPC9, SLC1A5, MBTPS1, LIMK1, DHX37,
CYP2A19, FKBP14, SKIC8, NAPG, F1S1H9_PIG, TIAL1, MIR326, CCNY, GGA1, ssc-miR-1249, FAIM2, A0A5G2RFA1_PIG, EEFSEC, NDUFV2, BRD7, TTLL1, TSPYL1, ADGRG1, LPGAT1, CSPG4, ENSA, F1S975_PIG, MRPS22, PHETA1, PRCC,
HELZ, FBXO30, DENR, PIGU, LARP4, LOC110257935, CLIP2, MAP3K21, NOL12, ERLEC1, BCL6, SLC25A4, PPP4R2, AP1G1, CLMN, BSCL2, PAX2, DES, PEG3, C1QTNF2, MRAS, SLCO2A1, TAF4, ILDR1, PNPLA2,
COL18A1, CHD4, TPX2, CDK19, OR6V1, ZMYM4, RGMA, KIAA0930, HIVEP1, ADCY1, EPHA7, NUAK1, GRIPAP1, STAT1, RFX7, WSB2, SEMA3D, C1orf74, TMEM106B, RGS5, PI4KB, SLC50A1, K7GSB8_PIG, RPS8, HDAC9,
ECI2, SIPA1L1, NUDT4, NPPC, KDM6A, PI4K2A, DNAJB5, GTF2I, CAP2, POP7, XPO6, TMEM203, CEP95, NLRC5, RTTN, SOD3, PRKAA1, GFRA1, MRPS24, ZBP1, LOC110259162, LOC102165849, UPF3B, PRELID3B, USP8,
DVL1, UBE3C, ZHX1, DTNA, RGL2, ITSN1, MBD2, NFKBIA, COL11A2, TBC1D13, SNX29, KDM4C, BUB3, STOX2, BAG3, ZNF706, LOC100525318, ECH1, HNRNPH3, ETFB, CUL1, CACUL1, IST1, ZNF292, WDR86,
NCOA3, CACNG4, SHOC2, GULP1, RANBP1, C1QC, CYTH4, SSBP1, RBM5, CNOT1, OLFML2A, UMPS, TIMCC, INSIG1, CYBB, CD72, PARP1, CTDNEP1, NR1D2, INVS, ATP6V0C, TBX3, S100A10, IDH3G, CUL3,
TRDMT1, ISG12(A), LIPE, LOC100625810, PLEKHM3, NAPA, GABBR1, CEP295, PCGF2, ZBTB10, RSRC2, HYI, LOC100524508, CPXM2, TOMM22, ORMDL2, CNOT4, ASXL2, SGCE, AMT, FOXI2, CLCF1, COLEC10, ITGA9, LOC100620521,
BABAM2, F2RL2, CNOT7, MALT1, FAT3, ST8SIA1, FAF1, DERL1, SIGIRR, RUBCN, AHI1, ADAMTS15, SETD3, AZIN2, NOP10, PPP6C, EML3, ADSL, PCSK1N, LOC102158693, WDR7, DRAXIN, GPANK1, HCFC1R1, ERFE,
MECP2, LOC102167001, MGAT5, LOC100154042, ARF5, ITGA5, CDK16, CCL21, IQGAP1, IFT52, LOC102164547, IPO5, VSTM4, OAS1, PARP16, LCN2, ZFYVE1, SGSM1, GFRA4, CCDC43, GUCA2B, TP23, FHIP2B, RIOK3, ANXA1,
I3LLG5_PIG, GARIN5A, PLEKHB2, CMPK1, GNAZ, APPBP2, C9orf131, MTMR3, KLF4, CHPF, TESK1, LOC100525350, GALNT2, LOC100516631, NGFR, UBE3B, MMD, CAPN5, JUP, PCM1, GRB10, CEP68, TLN2, MEX3C, KIAA1671,
SLC30A7, MORF4L2, ZBTB43, RAB15, RASAL2, ALDH1L2, KPNA3, MTARC1, FAM204A, A0A5G2QZ01_PIG, DKC1, DCHS1, ASAH1, MED23, TRIM25, RUFY2, WDR48, GSK3A, OAF, OGT, CNPPD1, SPRY2, ESYT1, SPPL3, YWHAH,
SLC8B1, TRMT10A, SSPN, PLCB1, PRRT1, MCM3AP, PTDSS1, ID4, GOLGA3, IL2RG, TARBP1, PSMB3, LHFPL1, MIR874, TRAM1, LRIG2, TBXAS1, MICU1, HEATR5A, HIC2, WFDC2, TXN2, CAPZB, I3L9Z6_PIG, LOC100152536,
GALR3, TMX4, FBXW5, PARG, TMEM254, LMNA, TET2, ENTPD5, FOXP4, STK35, MESP2, SMARCA5, PEAK1, NHERF2, LOC100624152, PIP5KL1, SRSF11, SVEP1, HES7, PLP1, PRKCI, ARMCX2, INTS9, PALMD, ATP5PO,
SLC7A10, CSRP2, LCK, PCDH9, TMEM255A, CCT8, PUS1, APEX1, FAP, NAV3, ADAM15, PLAGL1, ALPK1, TTC33, DYNLT1, MAZ, SP6, SLC39A1, DIAPH2, NR3C1, RRP1B, SNX9, P3H1, KCTD12, NFYB,
PSMD8, ATP5PB, LDB2, DAAM1, DACT1, ATG2B, DPY19L3, MOSPD3, POPDC3, GBA1, CRBN, LRATD2, SERPINB9, NREP, RNF181, ABTB1, RIF1, ITGB4, FOXP3, COX10, ARIH2, SPAST, PPP1R12B, PRSS23, MIR7-2,
LOC100524431, UQCRFS1, DENND1A, ATG9A, DOCK9, CCDC6, PLEKHA6, PRDM4, GNAI1, HERC1, AKR1B1, SH3PXD2B, A0A5G2RBJ3_PIG, KAT6A, ABCB7, MROH1, COA4, TTYH3, DGCR8, NOM1, PDIA4, PNISR, GAP43, RBL1, LPP,
PPP4R3B, SNX18, A0A5G2QK97_PIG, RCC2, RXRB, ARHGAP29, SNX5, CNTN4, TMEM33, CREG1, NRM, AKT2, LGALS7, ACTR3, FBXL19, ENG, HOPX, TBL2, ACVR1B, RCOR1, MIEF1, ECRG4, MPPED2, S1PR3, CLIP1,
PTPRG, MX1, PLPP2, RLIM, PINX1, VCAM1, VIRMA, ST6GAL1, HVCN1, USP25, NAMPT, CNTF, RAB40B, TCTN1, NID2, CYB561, TAFA3, EFTUD2, FAM117B, STX2, PRNP, UGGT1, HEXIM1, SLC25A1, PARVA,
RCAN1, LMO4-2, RIT1, PAK1, EDNRB, NDUFB8, HDAC7, FBRSL1, UQCC2, CDH22, EEF2K, TBX18, ERP29, ssc-miR-2366, COX4I1, TMED4, CIB2, SCMH1, TMUB1, HACE1, NCS1, SOCS3, ABAT, ADAMTS13, CCDC97,
PSEN1, PTPN14, USP15, PPIF, CERS5, ZDHHC20, HNRNPDL, IRAK1, PTTG1IP, FRMD4A, MSL2, CEP85, HS2ST1, DNHD1, MAPK4, MTHFD2L, SPCS2, HIBADH, MNAT1, EMC4, CA5B, CREB1, TADA3, ZNF689, SND1,
FOXO4, SP2, LOC100154182, NRF1, CD83, MARCHF6, PPP4R3A, SLC25A3

Genes annotated directly: confidence 2, Array (663):
AEBP1, ATXN2, TMED10, CELF2, GABARAP, DISP1, ALG11, ssc-miR-181d-5p, FADS6, DYRK1A, ZBTB17, SUMO2, GPCPD1, SLC3A2, APOD, AGPAT1, CDC42, VGLL3, H2AC12, LAPTM4A, FOXN3, PPARG, FRMD6, ATF7IP, PHF20L1,
PRDX1, TRIOBP, ICA1L, KIT, TENT5A, HNRNPK, MAPK1, GOSR1, MIR383, LTBP1, KIRREL1, AP3M1, COL5A2, H1-3, CD47, PKIG, HNRNPA1, DDX17, SERP1, ASIC1, PICALM, PLTP, RRAGA, OGN, KANK4,
ADD3, THSD4, SETBP1, LOC100513889, GLG1, PABPN1, RPS6, ATP5MC2, ACTN4, GANAB, C1QB, MTCL2, SEC24D, BNIP3L, RALGAPB, THY1, SLC29A1, TACC1, WDR82, HUWE1, HSPB6, UBR4, JAZF1, STX16-NPEPL1, CTSH,
FBXL20, PDGFRL, LEF1, KARS1, CDIPT, COX7A2L, GPAT4, TMEM45A, MED13L, CREB5, CYGB, GOLIM4, HIP1, ATF4, GSK3B, CNIH4, NACA, NEO1, TSC22D1, EIF3L, SLC4A4, PBX2, A0A287B6B5_PIG, PMP2, YWHAQ,
COPA, INHA, DDR1, RAB10, PRRX1, HNRNPL, TMEM9B, AGT, FBLN2, ACY1, PRKAR2A, ATAT1, RACK1, FNDC3B, PCOLCE, SIAE, CST3, LTBP2, HNRNPUL1, UBA1, HNRNPF, FLOT1, S100A11, ESD, EIF4G3,
FOXK2, RHBDD2, GLUL, TRPC4AP, PPT2, EZR, TUBB, ITPR2, CYBRD1, LOC100624650, ATP5IF1, FOXO1, JOSD1, ATF6B, LOX, TMEM59, RAD23B, ACTG1, TBCD, ssc-miR-202-5p, ZFHX3, KIFBP, NFE2L2, SRGN, GPX4,
EXOC4, ACTR2, SLA-DRB1, ANGPTL2, COL5A1, TP53INP1, GGN, ZMAT2, ATP11B, COL14A1, PLD3, LARP1, F1S4M2_PIG, USP9X, A0A5G2QBT0_PIG, HACD2, CAPN2, QKI, COPG1, THRAP3, DYNLRB1, LOC102165761, AKR1A1, EMP3, GJA1,
NAV1, PFN2, RPS5, CD55, TTBK1, PDCD6IP, PRRC2A, RPL14, PI15, FBXO21, RPL19, RPL5, TSPAN3, CTNNB1, PTGIS, DYNLL1, MEF2D, NDRG1, FKBP10, AMOTL1, PDIA3, ADGRD1, PPIB, TFPI2, MYOF,
MLEC, ODF2, CFH, B2M, CHP1, MMADHC, MAB21L3, BGN, SCARA5, CRIM1, BZW1, H2AC21, SLAIN2, CCN3, USP24, RPL12, NRP1, LOC100517166, FMOD, AIMP1, ATXN1, NUCKS1, LOC100624648, CEBPD, SPARCL1,
EIF5A, PRRX2, WSB1, DBNDD2, PAK2, RBMX, ASPN, HSD17B8, LOC102164863, PTP4A1, ACTA2, ARRB2, EIF4H, NR2F2, ACOX1, LY6G5B, ARVCF, EXOC2, SELENOP, PLAC9, HSPA8, OTUD5, VAPB, LOC100737113, MICAL2,
PDE4D, NCOA1, MACF1, ITM2C, ADGRA2, RPL10A, SEMA5A, SLA-DQA, THBS2, RPSA, RPL6, TRAM2, YBX3, I3LBH4_PIG, PHYH, MYADM, MPZ, NTRK2, PPP2R1A, THRA, EFEMP1, ARRB1, SLC40A1, CLIC4, USP22,
CIDEC, MID1, CALU, ISLR, RRBP1, HLA-DRA, DDR2, YIPF3, HMGN4, SNU13, CALD1, ABLIM1, ARCN1, PCBP2, ENPP1, ATP1A1, KRTCAP2, GET4, GNG2, FOXO3, VCP, PTPRS, EIF3K, RNF10, F1STV2_PIG,
IKZF3, PABPC1, SLC31A1, SEC31A, F1S0K0_PIG, ABI3BP, EIF5, CD36, MYO1D, H3-3A, ATG4A, MAGED1, FYN, ARF1, OLA1, YEATS2, BRAF, OR13G1, ANXA5, ZNF652, LOC100515348, VPS28, SAT1, MMP2, STT3A,
EXOSC7, ARFGAP3, SDC4, CD164, NISCH, EIF4EBP2, IL6ST, UBA3, NDUFV3, KMT2A, JMJD1C, PLP2, RDX, FHIP2A, CLDND1, MORF4L1, SLA-2, SLC33A2, SDCBP, B4GALT1, ADGRE5, C1QTNF6, MCOLN2, THBS1, MIR370,
UBB, LOC100524855, STIM1, CTSB, PPP1CC, HSPA5, RPS9, HECTD2, CSDE1, BSG, C1QTNF1, C4A, NF1, ATP5MC1, PTEN, PPP3CA, DUSP1, MBP, SON, ACTG2, DAD1, TMEM47, DAZAP2, STAT3, ATP5F1B,
ADIPOR2, TAGLN, TIMP3, VKORC1, PRIMA1, ALG10, ECM1, TBL1XR1, TM9SF3, COX6A1, NSD3, LPCAT3, RPL36AL, CSTB, YWHAZ, FZD4, ZBTB20, CSTF2T, SLA-6, AHNAK, ELOVL5, RTN3, PPP1R12A, C3, CCDC80,
HIF1A, RBM39, CHPF2, CDKN1B, KRT8, GNAI2, ADNP, SLC38A2, LIX1L, P4HA1, GRN, ACLY, PI16, PTPN13, RPL24, ID2, ZAR1, FTL, EIF6, PPP1CB, CDC45, GAB1, GPI, CCND2, ND4L,
RPN1, ACTN1, ZFP36L1, LOC110257159, FRAS1, PLXDC1, PCBP1, ARL6IP6, ARSA, F1RNZ2_PIG, TRIP12, FRY, LOC100739719, ACSL1, FBLN1, DDX6, EMP2, PSME1, MED13, PRPF8, MGLL, PGM5, FXYD6, PNRC1, PCK1,
SOD1, DCAF7, SF3B1, DHRS3, POSTN, PLOD2, PKM, NOTCH2, PLS3, LAMA2-2, ZFP36L2, MBNL1, ALOX15, SRSF1, EIF4A1, SFRP1, HPSE, SMAD4, ANKRD17, TXNIP, MGP, CD4, SRI, ANTXR2, ABHD16A,
CCDC25, RARRES2, ARID2, AKAP13, GNA13, OSR1, KMT2E, BNC2, CAVIN3, PIK3R1, MIR574, AIDA, EIF3H, BAG6, RPS18, ITPA, TLR3, TNFRSF1B, PSENEN, NIBAN1, COPZ2, SCARB2, BIRC6, PRRC2C, PSMB4,
RB1CC1, SURF4, TXNDC5, BRD2, PTMA, G3BP1, OLFML2B, MDH1, R3HDM2, IGFBP7, SGSH, SEL1L, HIPK1, SCD, MFAP5, EIF2A, PLPP3, KDELR3, HSP90AB1, CPE, GSC2, PRELP, NPTN, MAX, PNRC2,
ARPC2, APLP2, SEMA3C, PLPP1, MSN, CDS2, ADAMTSL3, CHRDL1, PLIN1, WBP1L, A0A5G2QKX6_PIG, SERPINF1, PRDM2, UNC5B, LOC100514909, NFKBIZ, FCN2, LENG8, IDS, DAB2, ARPC1B, PHEX, MAOA, ERP44, ssc-miR-150,
FEM1B, SRPRA, PSAP, OMD, CCN2, POPDC1, MATN2, FCGRT, LPAR1, CNGB1, GPM6B, TGFBR2, FGFR2, PPIA, USP7, TRARG1, EEF1B2, TET1, CITED2, PCMTD1, LOC100515554, TEAD1, DPT, CNN3, CST9L,
LDHB, FRYL, SELENOF, CCNT2, SDHA, CD59, PGK1, TJP1, LOC100127131, TMED2, EWSR1, CXCL12, CALM1, UBN2, POLR2F, PIK3C3, FYCO1, IGF1, IDH2, LGMN, CD3D, MRPL17, LYZL6, RPL34, PDGFRA,
NID1, PRRT3, NRAS, ACTR1A, PGRMC2, CDC42EP3, SERPINH1, ANKRD9, CAP1, DEGS1, ANTXR1, NFE2L1, ATP6V0E1, ANXA11, UBAP2, MYL12A, EBF1, FUBP1, SFRP2, MPZL1, ZFPM2, DPYSL2, DKK2, MDH2, DCTN4,
RPS24, FERMT2, MEAF6, DDOST, KLHDC3, VCL, NFIB, HSP90AA1, SLA-DMA, CCNI, A0A286ZUD7_PIG, KLF5, MYH11, HSP90B1, VSIG4, FBLN5, LAMC1, ADAMTS2, MICU2, ZYX, TM4SF1, UTRN, PI4KA, SRF, TAGLN2,
RNF4, MAPRE2, FOLR2, CSNK2A1, SRRM2, DLG5, RAG1, HBB, SREBF2, LSM1, MCM2, ARRDC4, SCD5

Genes annotated directly: confidence 3, Array (68):
- APP (amyloid beta precursor protein)
- VIM (vimentin)
- EEF1A1 (eukaryotic translation elongation factor 1 alpha 1)
- TUBA4A (tubulin alpha 4a)
- CFL1 (cofilin 1)
- TMBIM6 (transmembrane BAX inhibitor motif containing 6)
- TMSB4X (thymosin beta 4 X-linked)
- MUC13 (mucin 13, cell surface associated)
- CAV1 (caveolin 1)
- BCL7C (BAF chromatin remodeling complex subunit BCL7C)
- LOC100519675 (large ribosomal subunit protein eL33)
- FKBP1A (FKBP prolyl isomerase 1A)
- HTRA1 (HtrA serine peptidase 1)
- COL6A3 (collagen type VI alpha 3 chain)
- NFAT5 (nuclear factor of activated T cells 5)
- ITM2B (integral membrane protein 2B)
- COL6A2 (collagen type VI alpha 2 chain)
- TIMP2 (TIMP metallopeptidase inhibitor 2)
- LOC100154071
- ND3 (NADH dehydrogenase subunit 3)
- FHL1 (four and a half LIM domains 1)
- LAMP2 (lysosomal associated membrane protein 2)
- SPARC (secreted protein acidic and cysteine rich)
- ND4 (NADH dehydrogenase subunit 4)
- GAPDH (glyceraldehyde-3-phosphate dehydrogenase)
- ssc-miR-499-5p
- RPS3 (ribosomal protein S3)
- IGFBP5 (insulin like growth factor binding protein 5)
- LOC100737768 (hemoglobin subunit alpha-like)
- CYTB (cytochrome b)
- ND1 (NADH dehydrogenase subunit 1)
- COX1 (cytochrome c oxidase subunit I)
- RPS4X (ribosomal protein S4 X-linked)
- JAK1 (Janus kinase 1)
- LOC100621389-5
- IGF2 (insulin like growth factor 2)
- SSR2 (signal sequence receptor subunit 2)
- ND2 (NADH dehydrogenase subunit 2)
- NUDT3 (nudix hydrolase 3)
- FBN1 (fibrillin 1)
- SRPX (sushi repeat containing protein X-linked)
- GNAS (GNAS complex locus)
- FN1 (fibronectin 1)
- ND5 (NADH dehydrogenase subunit 5)
- ANXA2 (annexin A2)
- COL3A1 (collagen type III alpha 1 chain)
- RPL8 (ribosomal protein L8)
- DCN (decorin)
- YWHAB (tyrosine 3-monooxygenase/tryptophan 5-monooxygenase activation protein beta)
- COL6A1 (collagen type VI alpha 1 chain)
- MIR328 (microRNA mir-328)
- COX3 (cytochrome c oxidase subunit III)
- TMSB10 (thymosin beta 10)
- COX2 (cytochrome c oxidase subunit II)
- ANG (angiogenin)
- SDHB (succinate dehydrogenase complex iron sulfur subunit B)
- DDX39B (DExD-box helicase 39B)
- ATP8 (ATP synthase F0 subunit 8)
- ELN (elastin)
- RPS12 (ribosomal protein S12)
- COL1A2 (collagen type I alpha 2 chain)
- ATP6 (ATP synthase F0 subunit 6)
- ACTB (actin beta)
- TSC22D3 (TSC22 domain family member 3)
- LUM (lumican)
- RPL4 (ribosomal protein L4)
- LOC100158121-2
- ssc-miR-10a-5p

Term: inferior vena cava
The venous trunk for the lower extremities and for the pelvic and abdominal viscera; it begins at the level of the fifth lumbar vertebra by union of the common iliac veins, passes upward on the right of the aorta, and empties into the right atrium of the heart.
Identifier: BTO:0002682
Parent terms: is a vena cava
